Organism: Sus scrofa
Source: Gene Ontology annotations
Aspect: biological process
Evidence codes: IEA electronic annotation

Genes annotated directly (3):
- EGF (epidermal growth factor): involved in, IEA
- HFE (homeostatic iron regulator): involved in, IEA
- CTNNB1 (catenin beta 1): involved in, IEA

Further genes annotated to more specific terms (15):
ARF6 CACHD1 COMMD1 GOPC LEPROT MAP1A NEDD4L RANGRF RIC3 SNX33 STX4 TM2D3 TMEM35A TNF TYROBP

GO term: regulation of protein localization to cell surface
Any process that modulates the frequency, rate or extent of protein localization to the cell surface.
Identifier: GO:2000008
Synonyms: regulation of protein localisation at cell surface; regulation of protein localization at cell surface
Parent terms: is a regulation of protein localization
Regulates: regulates protein localization to cell surface
Child terms with annotated genes: negative regulation of protein localization to cell surface (6); positive regulation of protein localization to cell surface (10)
